Organism: Gallus gallus
Source: Gene Ontology annotations
Aspect: molecular function
Evidence codes: IEA electronic annotation

Genes annotated directly (1):
- SLC9A3R1 (SLC9A3 regulator 1): enables, IEA

Further genes annotated to more specific terms (6):
CLIC6, GNA12, GNA13, GNAI1, PALM, VPS35

GO term: dopamine receptor binding
Binding to a dopamine receptor.
Identifier: GO:0050780
Parent terms: is a G protein-coupled receptor binding
Child terms with annotated genes: D1 dopamine receptor binding (1); D2 dopamine receptor binding (2); D3 dopamine receptor binding (2); D4 dopamine receptor binding (1); D5 dopamine receptor binding (2)
